Disease: syndromic X-linked intellectual disability Turner type
Species: Danio rerio
Database: Alliance of Genome Resources disease annotations
Description: A syndromic X-linked intellectual disability characterized by moderate to severe intellectual deficit in boys and moderate intellectual deficit in girls, macrocephaly, and holoprosencephaly present in some cases that has material basis in mutation in the HUWE1 gene on chromosome Xp11.22.
Identifier: DOID:0060811
Synonyms: Brooks-Wisniewski-Brown syndrome; HUWE1-related condition; JMS; Juberg-Marsidi mental retardation syndrome; Juberg-Marsidi syndrome; mental retardation and macrocephaly syndrome
Parent terms: is a syndromic X-linked intellectual disability; is a X-linked recessive disease; is a syndrome; is a Facies; is a Macrocephaly; is a Growth Disorders; is a Muscle Spasticity
Evidence codes: IEA electronic annotation

Associated genes (1):
- huwe1 (HECT, UBA and WWE domain containing E3 ubiquitin protein ligase 1): implicated via orthology, IEA based on HUWE1 (Hsa)
